Organism: Homo sapiens
Source: miEAA, NPInter mature

microRNAs (275):
hsa-miR-19b-2-5p, hsa-miR-155-3p, hsa-miR-454-3p, hsa-miR-494-3p, hsa-miR-216b-5p, hsa-miR-766-3p, hsa-miR-1231, hsa-miR-545-3p, hsa-miR-642a-5p, hsa-miR-574-3p, hsa-miR-193a-3p, hsa-miR-4690-3p, hsa-miR-19a-3p, hsa-miR-1249-3p, hsa-miR-5195-3p, hsa-miR-548f-3p, hsa-miR-145-3p, hsa-miR-3619-5p, hsa-miR-188-3p, hsa-miR-3175, hsa-miR-27a-3p, hsa-miR-1321, hsa-miR-1912-3p, hsa-miR-380-3p, hsa-miR-1914-3p,
hsa-miR-765, hsa-miR-29a-3p, hsa-miR-193b-3p, hsa-miR-939-3p, hsa-miR-34c-5p, hsa-miR-500a-3p, hsa-miR-2054, hsa-miR-212-3p, hsa-miR-30d-3p, hsa-miR-532-3p, hsa-miR-125b-2-3p, hsa-miR-892c-3p, hsa-miR-106b-3p, hsa-miR-520f-3p, hsa-miR-17-3p, hsa-miR-297, hsa-miR-379-3p, hsa-miR-4277, hsa-miR-135b-5p, hsa-miR-199b-3p, hsa-miR-219a-2-3p, hsa-miR-125a-3p, hsa-miR-30e-3p, hsa-miR-26a-2-3p, hsa-miR-548g-3p,
hsa-miR-3148, hsa-miR-24-2-5p, hsa-miR-449b-3p, hsa-miR-93-3p, hsa-miR-3179, hsa-miR-4283, hsa-miR-3162-5p, hsa-miR-641, hsa-miR-541-3p, hsa-miR-448, hsa-miR-539-5p, hsa-miR-373-3p, hsa-miR-1197, hsa-miR-3170, hsa-miR-888-3p, hsa-miR-330-3p, hsa-miR-4746-3p, hsa-miR-577, hsa-miR-3144-3p, hsa-miR-199b-5p, hsa-miR-27b-3p, hsa-miR-634, hsa-miR-15b-5p, hsa-miR-600, hsa-miR-548e-3p,
hsa-miR-377-3p, hsa-miR-646, hsa-miR-4758-3p, hsa-miR-512-3p, hsa-miR-365a-3p, hsa-miR-495-3p, hsa-miR-542-3p, hsa-miR-187-3p, hsa-miR-548q, hsa-miR-26b-3p, hsa-miR-33a-3p, hsa-miR-1227-3p, hsa-miR-199a-3p, hsa-miR-302a-3p, hsa-miR-20a-3p, hsa-miR-432-3p, hsa-miR-421, hsa-miR-298, hsa-miR-301a-3p, hsa-miR-4676-3p, hsa-miR-522-3p, hsa-miR-452-3p, hsa-miR-217-5p, hsa-miR-105-3p, hsa-miR-3174,
hsa-miR-655-3p, hsa-miR-579-3p, hsa-miR-1283, hsa-miR-339-5p, hsa-miR-335-3p, hsa-miR-2355-5p, hsa-miR-2116-3p, hsa-miR-30a-3p, hsa-miR-4687-3p, hsa-miR-1825, hsa-miR-199a-5p, hsa-miR-4309, hsa-miR-4271, hsa-miR-1322, hsa-miR-570-3p, hsa-miR-1205, hsa-miR-222-3p, hsa-miR-487a-3p, hsa-miR-100-3p, hsa-miR-185-3p, hsa-miR-224-3p, hsa-miR-548x-3p, hsa-miR-1275, hsa-miR-520g-3p, hsa-miR-593-5p,
hsa-miR-3130-3p, hsa-miR-567, hsa-miR-1323, hsa-miR-875-3p, hsa-miR-520d-3p, hsa-miR-490-3p, hsa-miR-34c-3p, hsa-miR-374b-3p, hsa-miR-21-3p, hsa-miR-132-3p, hsa-miR-493-5p, hsa-miR-3940-5p, hsa-miR-9-3p, hsa-miR-301b-3p, hsa-miR-3134, hsa-miR-802, hsa-miR-633, hsa-miR-1236-3p, hsa-miR-513a-3p, hsa-miR-3064-3p, hsa-miR-4302, hsa-miR-4786-3p, hsa-miR-331-3p, hsa-miR-361-3p, hsa-miR-625-3p,
hsa-miR-517-5p, hsa-miR-372-3p, hsa-miR-4259, hsa-miR-520h, hsa-miR-152-3p, hsa-miR-518c-3p, hsa-miR-216a-3p, hsa-miR-3202, hsa-miR-365b-3p, hsa-miR-324-3p, hsa-miR-154-3p, hsa-miR-664a-3p, hsa-miR-3198, hsa-miR-760, hsa-miR-922, hsa-miR-1178-3p, hsa-miR-33b-3p, hsa-miR-16-1-3p, hsa-miR-509-3-5p, hsa-miR-603, hsa-miR-548o-3p, hsa-miR-509-3p, hsa-miR-3074-3p, hsa-miR-942-5p, hsa-miR-4311,
hsa-miR-186-3p, hsa-miR-212-5p, hsa-miR-590-3p, hsa-miR-106a-3p, hsa-miR-1297, hsa-miR-548d-3p, hsa-miR-130b-3p, hsa-miR-548a-3p, hsa-miR-371a-3p, hsa-miR-650, hsa-miR-200a-3p, hsa-miR-767-3p, hsa-miR-3677-5p, hsa-miR-622, hsa-miR-384, hsa-miR-550a-5p, hsa-miR-143-3p, hsa-miR-664b-5p, hsa-miR-4272, hsa-miR-3065-3p, hsa-miR-4289, hsa-miR-491-3p, hsa-miR-367-3p, hsa-miR-200b-3p, hsa-miR-195-3p,
hsa-miR-25-3p, hsa-miR-92b-3p, hsa-miR-616-3p, hsa-miR-34a-3p, hsa-miR-4700-3p, hsa-miR-3182, hsa-miR-4644, hsa-miR-1228-3p, hsa-miR-1306-3p, hsa-miR-4295, hsa-miR-139-3p, hsa-miR-363-5p, hsa-miR-424-3p, hsa-miR-499a-3p, hsa-miR-548p, hsa-miR-769-3p, hsa-miR-206, hsa-miR-1-3p, hsa-miR-92a-2-5p, hsa-miR-613, hsa-miR-224-5p, hsa-miR-3617-3p, hsa-miR-654-3p, hsa-miR-3125, hsa-miR-3145-3p,
hsa-miR-4255, hsa-miR-497-3p, hsa-miR-524-3p, hsa-miR-3150a-3p, hsa-miR-4287, hsa-miR-128-3p, hsa-miR-374a-3p, hsa-miR-516b-3p, hsa-miR-629-3p, hsa-miR-130a-3p, hsa-miR-19b-1-5p, hsa-miR-4763-3p, hsa-miR-3180-3p, hsa-miR-1305, hsa-miR-449c-3p, hsa-miR-1257, hsa-miR-338-3p, hsa-miR-4695-3p, hsa-miR-299-3p, hsa-miR-4653-3p, hsa-miR-449a, hsa-miR-197-3p, hsa-miR-15a-3p, hsa-miR-1972, hsa-miR-499b-5p,
hsa-miR-1827, hsa-miR-6835-3p, hsa-miR-15b-3p, hsa-miR-744-3p, hsa-miR-4465, hsa-miR-205-3p, hsa-miR-92a-1-5p, hsa-miR-548v, hsa-miR-1264, hsa-miR-3191-5p, hsa-miR-6866-3p, hsa-miR-1910-5p, hsa-miR-1243, hsa-miR-30c-2-3p, hsa-miR-1287-5p, hsa-miR-378c, hsa-miR-4293, hsa-miR-759, hsa-miR-582-3p, hsa-miR-141-3p, hsa-miR-140-3p, hsa-miR-548b-3p, hsa-miR-505-3p, hsa-miR-183-3p, hsa-miR-221-3p

microRNA set: DDX17
